Organism: Homo sapiens
Source: Harmonizome dataset PFOCR Pathway Figure Associations 2024
Set type: pathway
Association: protein-pathway associations extracted from figures in published literature
Measurement: association by literature curation

Genes (7):
LRAT ALDH1A3 RARA RARB CYP26B1 CYP26A1 CYP26C1

Gene set: PMC3161159__F1
Retinoid metabolic pathway (Pathway Figure Optical Character Recognition, )
Study: PMC3161159
Link: https://pfocr.wikipathways.org/figures/PMC3161159__F1.html
